Phenotype: Patellar overgrowth
Species: Homo sapiens
Database: Human Phenotype Ontology gene annotations
Description: Excessive growth of the kneecap (patella).
Identifier: HP:0033308
Parent terms: is a Abnormal patella morphology

Genes with this phenotype in their diseases (1):
- NLRP3 (NLR family pyrin domain containing 3): CINCA syndrome (OMIM:607115, 2/3)
